GO term: lysosome organization
Species: Nakaseomyces glabratus CBS 138
Database: Gene Ontology annotations
Description: A process that is carried out at the cellular level which results in the assembly, arrangement of constituent parts, or disassembly of a lysosome. A lysosome is a cytoplasmic, membrane-bounded organelle that is found in most animal cells and that contains a variety of hydrolases.
Identifier: GO:0007040
Synonyms: lysosome organisation
Parent terms: is a lytic vacuole organization
Aspect: biological process
Evidence codes: IEA electronic annotation

Genes annotated directly (1):
- CAGL0L02211g: acts upstream of or within, IEA
